Organism: Homo sapiens
Source: ChEA3, GTEx co-expression library
Content: the 300 genes whose expression follows the factor's most closely across GTEx samples

Co-expressed genes (300):
ZNF518A, POLG2, TASOR, SF3B1, ZMYM6, PCBP2, PPWD1, ZNF525, SPG11, HNRNPH1, ZNF736, SETDB1, ZNF345, CENPC, FAM76B, CEP192, TAF13, TGIF2, TPR, BAZ2A, TTC17, ANKHD1, METTL17, SNRNP200, ORC2,
ACIN1, POLI, SETX, CEP57, PFDN2, ZNF43, RBBP4, STT3B, LINC00174, FAM111A, RBM5, PAN3, RBM39, ALG13, AKAP17A, GGA2, MSH5, MED12, BRD2, MDC1, ZNF160, NUP160, BIRC6, MGA, EDRF1,
MSH6, ADNP, ARID1A, CDK13, TENT2, SECISBP2, ZNF384, NHLRC3, CNTRL, HAUS3, ZNF577, MBTD1, CEP152, WDR33, PMPCB, ZNF85, MKS1, SRSF11, RBL2, METTL3, CCDC124, ATF7IP2, ZKSCAN4, INTS8, ZNF572,
CMTR1, POC5, ATM, ZNF559, ZSCAN12, ASXL1, NONO, GOLGB1, ZKSCAN3, S100PBP, PHF3, CLK2, MOV10, RBMX, WDR27, ZMYM2, CEP162, SUPT20H, ZNF44, NIPBL, OGFOD2, U2SURP, MDM4, SNX14, WDR11,
GPBP1L1, KNTC1, SZT2, NGRN, ZBTB7A, PIGO, ZMYM1, ZNF318, RPL5, FAM219A, TIA1, ZNF700, SF1, CEP95, ADCY2, EWSR1, TCF3, ZNF257, PARP10, UVSSA, MLLT10, ZMYM3, TMEM198B, GATAD1, MTF2,
SRSF6, GIGYF1, NUP62CL, WSB2, ZNF75D, SON, ERCC5, SUDS3, APOBEC3C, PPP4R3A, AHSA2P, CDK12, MED23, SREK1, STUB1, POLR1HASP, KRIT1, PARP11, JADE3, RBM26, OGT, ZNF207, IRAK1BP1, MTR, PGBD2,
DHX16, WDR5B, PNN, NEMP1, ZNF19, IQCB1, ZNF737, NFATC2IP, ZNF707, PCID2, RBM12B, PSMA3-AS1, PARN, NFRKB, KDM5A, CCDC14, ZNF766, DMTF1, ZNF763, UHRF2, NKTR, METTL14, TPP2, B4GALT2, ZNF90,
APOBEC3F, CEP135, RAB5A, CHD4, POT1, EHMT1, USP48, CEP44, ZBED5, HRAS, RPL7A, CEP43, OBSL1, CDK2AP1, TTL, ETAA1, RAD17, HEMK1, IL17D, ERGIC3, DDX39B, ZNF782, SNN, CEP83, ZNF136,
ATP13A1, PHF8, PPP6R3, REST, ZBTB26, ZBTB40, EP300, DOHH, IFT74, NEK8, TRIM66, PAN2, ARFGEF1, TRIM28, EMC4, ERMARD, UBE2V2, ZFC3H1, ARID4B, CNOT1, SYNE2, TMEM147-AS1, HNRNPL, MBD1, RNF11,
HERC5, AGAP5, ZNF266, FANCD2, CCDC93, DIDO1, HAUS5, PABIR2, FAM111A-DT, SF3A1, INTS14, ARID2, DYNC2I2, DALRD3, SUSD3, TTLL3, COPS9, METTL23, LRCH4, SNRNP27, ANAPC2, CARF, ANAPC4, CREBZF, RAB2A,
ZNF599, DSN1, ATP1A2, PRPF3, LSM8, ACYP2, ACCS, USPL1, SMARCA5, RASA1, HNRNPUL1, CDAN1, PNPLA8, CEPT1, PAPOLA, LIN7B, ITFG2, LIG1, SMC3, ZNF850, RBM6, UNK, KIF1B, STK36, APBB3,
QRICH1, SLC25A36, ZNF765, CEP120, GPKOW, UBA7, GOLGA1, DLGAP4-AS1, NPHP3, WDR90, RTN4, PTPRVP, SUZ12, ANKRA2, CCNT2, ILF3, SRRM2, NPAT, PMS1, MTSS2, TMEM184B, ANKAR, OFD1, PPP1R3F, AMOT

Transcription factor: SETDB2 (SET domain bifurcated histone lysine methyltransferase 2)
